Transcription factor: IFI16 (interferon gamma inducible protein 16)
Species: Homo sapiens
Database: TransmiR v3, ChIP-seq

Level 1: binding at a predicted promoter (2):
- hsa-mir-12136
- hsa-mir-6846
